# polyadenylation-dependent RNA catabolic process

Organism: Arabidopsis thaliana
Source: Gene Ontology annotations
Aspect: biological process
Evidence codes: IMP mutant phenotype

The chemical reactions and pathways resulting in the breakdown of an RNA molecule, initiated by the enzymatic addition of a sequence of adenylyl residues (polyadenylation) at the 3'-end of the target RNA.

Genes annotated directly (1):
- AT5G35910 (Polynucleotidyl transferase, ribonuclease H fold protein with HRDC domain-containing protein): involved in, IMP PMID:18285452

Further genes annotated to more specific terms (2):
AT5G53770, MEE44

Identifier: GO:0043633
Parent terms: is a RNA catabolic process; is a modification-dependent macromolecule catabolic process
Child terms with annotated genes: polyadenylation-dependent ncRNA catabolic process (2)
